Organism: Rattus norvegicus
Source: Alliance of Genome Resources disease annotations
Evidence codes: IEA electronic annotation

Associated genes (1):
- Nras (NRAS proto-oncogene, GTPase): implicated via orthology, IEA based on NRAS (Hsa)

Disease: Noonan syndrome 6
A Noonan syndrome that has material basis in heterozygous mutation in the NRAS gene on chromosome 1p13.
Identifier: DOID:0060584
Synonyms: NS6
Parent terms: is a autosomal dominant disease; is a Noonan syndrome
